Organism: Homo sapiens
Source: Harmonizome dataset CTD Gene-Chemical Interactions
Set type: chemical
Association: gene-chemical associations by manual literature curation
Measurement: association by literature curation

Genes (9):
ARG1, IL10, IL1B, IL6, NOS2, PPARGC1A, RELA, TGFB1, TNF

Set: Aminoimidazole Carboxamide
Link: http://ctdbase.org/detail.go?type=chem&acc=D000620
